Organism: Homo sapiens
Source: miEAA, GO Annotations indirect mature

microRNAs (1374):
hsa-let-7a-2-3p, hsa-let-7a-5p, hsa-let-7b-5p, hsa-let-7c-3p, hsa-let-7c-5p, hsa-let-7d-5p, hsa-let-7e-3p, hsa-let-7e-5p, hsa-let-7f-2-3p, hsa-let-7f-5p, hsa-let-7g-3p, hsa-let-7g-5p, hsa-let-7i-5p, hsa-miR-1-3p, hsa-miR-100-3p, hsa-miR-100-5p, hsa-miR-101-3p, hsa-miR-101-5p, hsa-miR-103a-3p, hsa-miR-106a-5p, hsa-miR-106b-5p, hsa-miR-107, hsa-miR-10a-5p, hsa-miR-10b-5p, hsa-miR-1180-5p,
hsa-miR-1184, hsa-miR-1185-1-3p, hsa-miR-1185-2-3p, hsa-miR-1200, hsa-miR-1204, hsa-miR-1205, hsa-miR-1207-5p, hsa-miR-122-5p, hsa-miR-1224-3p, hsa-miR-1224-5p, hsa-miR-1225-3p, hsa-miR-1226-3p, hsa-miR-1227-3p, hsa-miR-1228-3p, hsa-miR-1229-3p, hsa-miR-122b-3p, hsa-miR-122b-5p, hsa-miR-1233-3p, hsa-miR-1233-5p, hsa-miR-1236-3p, hsa-miR-1236-5p, hsa-miR-1237-3p, hsa-miR-1237-5p, hsa-miR-124-3p, hsa-miR-1245a,
hsa-miR-1247-3p, hsa-miR-1249-3p, hsa-miR-1249-5p, hsa-miR-1250-3p, hsa-miR-1252-3p, hsa-miR-1252-5p, hsa-miR-1255b-2-3p, hsa-miR-125a-5p, hsa-miR-125b-2-3p, hsa-miR-1260a, hsa-miR-1260b, hsa-miR-1264, hsa-miR-1265, hsa-miR-127-3p, hsa-miR-127-5p, hsa-miR-1270, hsa-miR-1271-3p, hsa-miR-1272, hsa-miR-1273h-5p, hsa-miR-1275, hsa-miR-1277-5p, hsa-miR-1279, hsa-miR-128-1-5p, hsa-miR-128-2-5p, hsa-miR-128-3p,
hsa-miR-1281, hsa-miR-1285-5p, hsa-miR-1286, hsa-miR-1287-5p, hsa-miR-1292-3p, hsa-miR-1293, hsa-miR-1295a, hsa-miR-1295b-3p, hsa-miR-1297, hsa-miR-1298-3p, hsa-miR-1301-3p, hsa-miR-1302, hsa-miR-1303, hsa-miR-1304-3p, hsa-miR-1306-5p, hsa-miR-130a-3p, hsa-miR-130b-3p, hsa-miR-130b-5p, hsa-miR-132-3p, hsa-miR-1321, hsa-miR-1322, hsa-miR-1324, hsa-miR-133a-3p, hsa-miR-133b, hsa-miR-1343-3p,
hsa-miR-1343-5p, hsa-miR-135a-5p, hsa-miR-136-3p, hsa-miR-136-5p, hsa-miR-138-2-3p, hsa-miR-140-3p, hsa-miR-141-5p, hsa-miR-142-3p, hsa-miR-142-5p, hsa-miR-143-3p, hsa-miR-143-5p, hsa-miR-144-3p, hsa-miR-145-3p, hsa-miR-1468-3p, hsa-miR-146a-3p, hsa-miR-1470, hsa-miR-147a, hsa-miR-148a-3p, hsa-miR-148b-3p, hsa-miR-149-3p, hsa-miR-149-5p, hsa-miR-150-3p, hsa-miR-150-5p, hsa-miR-151a-5p, hsa-miR-152-3p,
hsa-miR-153-5p, hsa-miR-154-5p, hsa-miR-155-5p, hsa-miR-15a-3p, hsa-miR-15a-5p, hsa-miR-15b-3p, hsa-miR-15b-5p, hsa-miR-16-2-3p, hsa-miR-16-5p, hsa-miR-17-3p, hsa-miR-17-5p, hsa-miR-181a-3p, hsa-miR-181a-5p, hsa-miR-181b-5p, hsa-miR-181c-3p, hsa-miR-181c-5p, hsa-miR-181d-5p, hsa-miR-182-5p, hsa-miR-1825, hsa-miR-1827, hsa-miR-183-3p, hsa-miR-183-5p, hsa-miR-185-3p, hsa-miR-185-5p, hsa-miR-186-3p,
hsa-miR-186-5p, hsa-miR-187-5p, hsa-miR-188-3p, hsa-miR-18a-3p, hsa-miR-18a-5p, hsa-miR-18b-5p, hsa-miR-1908-5p, hsa-miR-1909-3p, hsa-miR-1909-5p, hsa-miR-190a-3p, hsa-miR-1910-3p, hsa-miR-1913, hsa-miR-1914-3p, hsa-miR-1915-3p, hsa-miR-192-3p, hsa-miR-192-5p, hsa-miR-193a-3p, hsa-miR-193a-5p, hsa-miR-193b-3p, hsa-miR-193b-5p, hsa-miR-195-3p, hsa-miR-195-5p, hsa-miR-196a-5p, hsa-miR-196b-5p, hsa-miR-197-3p,
hsa-miR-1976, hsa-miR-198, hsa-miR-199a-3p, hsa-miR-199a-5p, hsa-miR-19a-3p, hsa-miR-19a-5p, hsa-miR-19b-1-5p, hsa-miR-19b-2-5p, hsa-miR-19b-3p, hsa-miR-200b-3p, hsa-miR-200c-3p, hsa-miR-202-3p, hsa-miR-203a-3p, hsa-miR-204-3p, hsa-miR-204-5p, hsa-miR-205-5p, hsa-miR-2053, hsa-miR-206, hsa-miR-208a-3p, hsa-miR-208b-3p, hsa-miR-20a-3p, hsa-miR-20a-5p, hsa-miR-20b-5p, hsa-miR-21-3p, hsa-miR-21-5p,
hsa-miR-210-3p, hsa-miR-210-5p, hsa-miR-211-3p, hsa-miR-211-5p, hsa-miR-2110, hsa-miR-2114-3p, hsa-miR-2114-5p, hsa-miR-2115-3p, hsa-miR-2116-3p, hsa-miR-2117, hsa-miR-212-3p, hsa-miR-212-5p, hsa-miR-214-3p, hsa-miR-214-5p, hsa-miR-215-3p, hsa-miR-215-5p, hsa-miR-216a-5p, hsa-miR-216b-3p, hsa-miR-216b-5p, hsa-miR-218-5p, hsa-miR-22-3p, hsa-miR-221-3p, hsa-miR-222-3p, hsa-miR-223-3p, hsa-miR-224-5p,
hsa-miR-2276-5p, hsa-miR-2278, hsa-miR-23a-5p, hsa-miR-23b-3p, hsa-miR-23b-5p, hsa-miR-24-3p, hsa-miR-2467-3p, hsa-miR-25-3p, hsa-miR-26a-1-3p, hsa-miR-26a-2-3p, hsa-miR-26a-5p, hsa-miR-26b-5p, hsa-miR-27a-3p, hsa-miR-27a-5p, hsa-miR-27b-3p, hsa-miR-27b-5p, hsa-miR-2861, hsa-miR-296-3p, hsa-miR-297, hsa-miR-298, hsa-miR-299-3p, hsa-miR-299-5p, hsa-miR-29b-2-5p, hsa-miR-29c-5p, hsa-miR-301a-3p,
hsa-miR-301a-5p, hsa-miR-301b-3p, hsa-miR-301b-5p, hsa-miR-302a-3p, hsa-miR-302b-3p, hsa-miR-302b-5p, hsa-miR-302c-3p, hsa-miR-302c-5p, hsa-miR-302d-3p, hsa-miR-302d-5p, hsa-miR-302e, hsa-miR-302f, hsa-miR-3064-3p, hsa-miR-3065-3p, hsa-miR-3065-5p, hsa-miR-30a-3p, hsa-miR-30a-5p, hsa-miR-30b-3p, hsa-miR-30b-5p, hsa-miR-30c-1-3p, hsa-miR-30c-2-3p, hsa-miR-30c-5p, hsa-miR-30d-3p, hsa-miR-30d-5p, hsa-miR-30e-3p,
hsa-miR-30e-5p, hsa-miR-31-3p, hsa-miR-31-5p, hsa-miR-3116, hsa-miR-3117-3p, hsa-miR-3117-5p, hsa-miR-3119, hsa-miR-3120-3p, hsa-miR-3121-5p, hsa-miR-3122, hsa-miR-3124-3p, hsa-miR-3125, hsa-miR-3126-3p, hsa-miR-3126-5p, hsa-miR-3130-3p, hsa-miR-3130-5p, hsa-miR-3133, hsa-miR-3135b, hsa-miR-3136-3p, hsa-miR-3138, hsa-miR-3140-3p, hsa-miR-3140-5p, hsa-miR-3143, hsa-miR-3145-5p, hsa-miR-3149,
hsa-miR-3150a-3p, hsa-miR-3150a-5p, hsa-miR-3150b-3p, hsa-miR-3150b-5p, hsa-miR-3151-3p, hsa-miR-3152-3p, hsa-miR-3152-5p, hsa-miR-3153, hsa-miR-3154, hsa-miR-3155a, hsa-miR-3155b, hsa-miR-3156-3p, hsa-miR-3158-5p, hsa-miR-3159, hsa-miR-3160-3p, hsa-miR-3160-5p, hsa-miR-3161, hsa-miR-3163, hsa-miR-3164, hsa-miR-3165, hsa-miR-3169, hsa-miR-3170, hsa-miR-3174, hsa-miR-3175, hsa-miR-3177-5p,
hsa-miR-3178, hsa-miR-3180, hsa-miR-3180-3p, hsa-miR-3180-5p, hsa-miR-3183, hsa-miR-3185, hsa-miR-3187-3p, hsa-miR-3188, hsa-miR-3189-3p, hsa-miR-3189-5p, hsa-miR-3190-3p, hsa-miR-3190-5p, hsa-miR-3192-3p, hsa-miR-3192-5p, hsa-miR-3194-5p, hsa-miR-3196, hsa-miR-3198, hsa-miR-32-5p, hsa-miR-3200-3p, hsa-miR-3202, hsa-miR-320a-3p, hsa-miR-324-3p, hsa-miR-324-5p, hsa-miR-328-3p, hsa-miR-328-5p,
hsa-miR-329-3p, hsa-miR-330-5p, hsa-miR-331-3p, hsa-miR-331-5p, hsa-miR-335-5p, hsa-miR-338-3p, hsa-miR-338-5p, hsa-miR-339-5p, hsa-miR-33a-3p, hsa-miR-33a-5p, hsa-miR-33b-3p, hsa-miR-340-3p, hsa-miR-340-5p, hsa-miR-342-3p, hsa-miR-342-5p, hsa-miR-34a-3p, hsa-miR-34a-5p, hsa-miR-34c-5p, hsa-miR-3529-3p, hsa-miR-3605-5p, hsa-miR-3609, hsa-miR-3612, hsa-miR-3613-3p, hsa-miR-3616-3p, hsa-miR-3616-5p,
hsa-miR-3619-5p, hsa-miR-362-3p, hsa-miR-3622a-3p, hsa-miR-3622b-3p, hsa-miR-3622b-5p, hsa-miR-363-5p, hsa-miR-3646, hsa-miR-3650, hsa-miR-3652, hsa-miR-3658, hsa-miR-3659, hsa-miR-365a-5p, hsa-miR-365b-5p, hsa-miR-3662, hsa-miR-3663-5p, hsa-miR-3664-5p, hsa-miR-3665, hsa-miR-3666, hsa-miR-3667-3p, hsa-miR-3668, hsa-miR-367-3p, hsa-miR-3677-3p, hsa-miR-3678-3p, hsa-miR-3679-3p, hsa-miR-3680-3p,
hsa-miR-3680-5p, hsa-miR-3682-3p, hsa-miR-3682-5p, hsa-miR-3688-3p, hsa-miR-3689a-3p, hsa-miR-3689a-5p, hsa-miR-3689b-3p, hsa-miR-3689b-5p, hsa-miR-3689c, hsa-miR-3689d, hsa-miR-3689e, hsa-miR-3689f, hsa-miR-369-3p, hsa-miR-3690, hsa-miR-3691-3p, hsa-miR-370-3p, hsa-miR-3713, hsa-miR-3714, hsa-miR-371a-3p, hsa-miR-371a-5p, hsa-miR-371b-5p, hsa-miR-372-3p, hsa-miR-372-5p, hsa-miR-373-3p, hsa-miR-373-5p,
hsa-miR-374a-5p, hsa-miR-374b-5p, hsa-miR-375-3p, hsa-miR-376a-3p, hsa-miR-376c-3p, hsa-miR-377-3p, hsa-miR-377-5p, hsa-miR-378a-3p, hsa-miR-378a-5p, hsa-miR-378j, hsa-miR-382-3p, hsa-miR-382-5p, hsa-miR-383-3p, hsa-miR-383-5p, hsa-miR-3907, hsa-miR-3908, hsa-miR-3909, hsa-miR-3911, hsa-miR-3912-5p, hsa-miR-3913-5p, hsa-miR-3914, hsa-miR-3915, hsa-miR-3916, hsa-miR-3919, hsa-miR-3921,
hsa-miR-3924, hsa-miR-3925-3p, hsa-miR-3925-5p, hsa-miR-3927-3p, hsa-miR-3928-3p, hsa-miR-3928-5p, hsa-miR-3929, hsa-miR-3934-3p, hsa-miR-3934-5p, hsa-miR-3935, hsa-miR-3936, hsa-miR-3940-5p, hsa-miR-3941, hsa-miR-3942-3p, hsa-miR-3942-5p, hsa-miR-3944-5p, hsa-miR-3945, hsa-miR-3974, hsa-miR-3977, hsa-miR-409-5p, hsa-miR-410-3p, hsa-miR-411-5p, hsa-miR-412-3p, hsa-miR-421, hsa-miR-423-5p,
hsa-miR-424-5p, hsa-miR-425-5p, hsa-miR-4252, hsa-miR-4253, hsa-miR-4254, hsa-miR-4257, hsa-miR-4258, hsa-miR-4259, hsa-miR-4261, hsa-miR-4262, hsa-miR-4263, hsa-miR-4264, hsa-miR-4265, hsa-miR-4267, hsa-miR-4268, hsa-miR-4270, hsa-miR-4271, hsa-miR-4272, hsa-miR-4273, hsa-miR-4275, hsa-miR-4276, hsa-miR-4279, hsa-miR-4282, hsa-miR-4283, hsa-miR-4284,
hsa-miR-4287, hsa-miR-429, hsa-miR-4291, hsa-miR-4292, hsa-miR-4293, hsa-miR-4295, hsa-miR-4296, hsa-miR-4297, hsa-miR-4298, hsa-miR-4306, hsa-miR-4307, hsa-miR-4308, hsa-miR-4309, hsa-miR-4311, hsa-miR-4313, hsa-miR-4314, hsa-miR-4320, hsa-miR-4322, hsa-miR-4324, hsa-miR-4325, hsa-miR-4327, hsa-miR-4328, hsa-miR-433-3p, hsa-miR-4330, hsa-miR-4418,
hsa-miR-4423-5p, hsa-miR-4426, hsa-miR-4428, hsa-miR-4430, hsa-miR-4432, hsa-miR-4433b-5p, hsa-miR-4434, hsa-miR-4435, hsa-miR-4436a, hsa-miR-4436b-3p, hsa-miR-4437, hsa-miR-4438, hsa-miR-4441, hsa-miR-4443, hsa-miR-4445-3p, hsa-miR-4445-5p, hsa-miR-4446-3p, hsa-miR-4446-5p, hsa-miR-4450, hsa-miR-4451, hsa-miR-4452, hsa-miR-4453, hsa-miR-4454, hsa-miR-4455, hsa-miR-4457,
hsa-miR-4458, hsa-miR-4465, hsa-miR-4466, hsa-miR-4468, hsa-miR-4469, hsa-miR-4475, hsa-miR-4476, hsa-miR-4478, hsa-miR-4480, hsa-miR-4482-3p, hsa-miR-4482-5p, hsa-miR-4483, hsa-miR-4485-3p, hsa-miR-4485-5p, hsa-miR-4487, hsa-miR-4488, hsa-miR-4489, hsa-miR-4491, hsa-miR-4493, hsa-miR-4494, hsa-miR-4495, hsa-miR-4496, hsa-miR-4497, hsa-miR-449a, hsa-miR-449b-3p,
hsa-miR-449b-5p, hsa-miR-4500, hsa-miR-4501, hsa-miR-4503, hsa-miR-4505, hsa-miR-4506, hsa-miR-4507, hsa-miR-450a-1-3p, hsa-miR-450a-2-3p, hsa-miR-450b-3p, hsa-miR-450b-5p, hsa-miR-4510, hsa-miR-4511, hsa-miR-4514, hsa-miR-4516, hsa-miR-4517, hsa-miR-451a, hsa-miR-452-3p, hsa-miR-452-5p, hsa-miR-4520-2-3p, hsa-miR-4520-3p, hsa-miR-4524a-3p, hsa-miR-4524b-3p, hsa-miR-4525, hsa-miR-4529-5p,
hsa-miR-4530, hsa-miR-4531, hsa-miR-4533, hsa-miR-4536-3p, hsa-miR-4536-5p, hsa-miR-4537, hsa-miR-4538, hsa-miR-4539, hsa-miR-454-3p, hsa-miR-454-5p, hsa-miR-455-3p, hsa-miR-455-5p, hsa-miR-4632-5p, hsa-miR-4633-3p, hsa-miR-4635, hsa-miR-4638-3p, hsa-miR-4639-3p, hsa-miR-4640-5p, hsa-miR-4641, hsa-miR-4642, hsa-miR-4643, hsa-miR-4644, hsa-miR-4646-3p, hsa-miR-4646-5p, hsa-miR-4647,
hsa-miR-4648, hsa-miR-4649-3p, hsa-miR-4650-3p, hsa-miR-4651, hsa-miR-4652-5p, hsa-miR-4653-5p, hsa-miR-4654, hsa-miR-4656, hsa-miR-4657, hsa-miR-4658, hsa-miR-4659a-3p, hsa-miR-4659a-5p, hsa-miR-4659b-3p, hsa-miR-4659b-5p, hsa-miR-466, hsa-miR-4662b, hsa-miR-4664-5p, hsa-miR-4665-5p, hsa-miR-4667-3p, hsa-miR-4668-3p, hsa-miR-4668-5p, hsa-miR-4671-3p, hsa-miR-4672, hsa-miR-4676-3p, hsa-miR-4677-5p,
hsa-miR-4678, hsa-miR-4680-5p, hsa-miR-4683, hsa-miR-4684-5p, hsa-miR-4685-3p, hsa-miR-4685-5p, hsa-miR-4687-3p, hsa-miR-4687-5p, hsa-miR-4688, hsa-miR-4689, hsa-miR-4690-3p, hsa-miR-4690-5p, hsa-miR-4691-3p, hsa-miR-4691-5p, hsa-miR-4692, hsa-miR-4693-3p, hsa-miR-4694-3p, hsa-miR-4694-5p, hsa-miR-4696, hsa-miR-4697-3p, hsa-miR-4697-5p, hsa-miR-4698, hsa-miR-4699-3p, hsa-miR-4699-5p, hsa-miR-4700-3p,
hsa-miR-4701-5p, hsa-miR-4703-5p, hsa-miR-4706, hsa-miR-4707-3p, hsa-miR-4709-3p, hsa-miR-4709-5p, hsa-miR-4710, hsa-miR-4711-5p, hsa-miR-4712-3p, hsa-miR-4713-3p, hsa-miR-4713-5p, hsa-miR-4716-5p, hsa-miR-4717-5p, hsa-miR-4719, hsa-miR-4720-3p, hsa-miR-4721, hsa-miR-4722-3p, hsa-miR-4722-5p, hsa-miR-4723-3p, hsa-miR-4723-5p, hsa-miR-4724-5p, hsa-miR-4725-3p, hsa-miR-4726-3p, hsa-miR-4726-5p, hsa-miR-4727-5p,
hsa-miR-4728-5p, hsa-miR-4731-5p, hsa-miR-4733-3p, hsa-miR-4733-5p, hsa-miR-4735-3p, hsa-miR-4736, hsa-miR-4739, hsa-miR-4742-5p, hsa-miR-4747-3p, hsa-miR-4747-5p, hsa-miR-4749-5p, hsa-miR-4753-3p, hsa-miR-4755-3p, hsa-miR-4755-5p, hsa-miR-4756-3p, hsa-miR-4756-5p, hsa-miR-4757-5p, hsa-miR-4759, hsa-miR-4760-3p, hsa-miR-4761-5p, hsa-miR-4762-3p, hsa-miR-4763-3p, hsa-miR-4763-5p, hsa-miR-4764-5p, hsa-miR-4765,
hsa-miR-4766-3p, hsa-miR-4768-3p, hsa-miR-4768-5p, hsa-miR-4769-5p, hsa-miR-4770, hsa-miR-4772-3p, hsa-miR-4772-5p, hsa-miR-4773, hsa-miR-4774-3p, hsa-miR-4775, hsa-miR-4776-3p, hsa-miR-4778-3p, hsa-miR-4778-5p, hsa-miR-4779, hsa-miR-4780, hsa-miR-4781-3p, hsa-miR-4784, hsa-miR-4786-3p, hsa-miR-4786-5p, hsa-miR-4787-5p, hsa-miR-4788, hsa-miR-4789-3p, hsa-miR-4789-5p, hsa-miR-4793-3p, hsa-miR-4793-5p,
hsa-miR-4794, hsa-miR-4795-5p, hsa-miR-4796-3p, hsa-miR-4797-3p, hsa-miR-4797-5p, hsa-miR-4799-5p, hsa-miR-4802-3p, hsa-miR-4802-5p, hsa-miR-4804-3p, hsa-miR-483-3p, hsa-miR-483-5p, hsa-miR-484, hsa-miR-485-3p, hsa-miR-485-5p, hsa-miR-486-3p, hsa-miR-487a-5p, hsa-miR-487b-5p, hsa-miR-488-3p, hsa-miR-491-3p, hsa-miR-491-5p, hsa-miR-493-3p, hsa-miR-493-5p, hsa-miR-495-3p, hsa-miR-496, hsa-miR-497-5p,
hsa-miR-498-5p, hsa-miR-499a-5p, hsa-miR-499b-5p, hsa-miR-5000-3p, hsa-miR-5001-3p, hsa-miR-5002-5p, hsa-miR-5003-3p, hsa-miR-5003-5p, hsa-miR-5006-3p, hsa-miR-5007-5p, hsa-miR-5008-5p, hsa-miR-500a-5p, hsa-miR-500b-3p, hsa-miR-5010-5p, hsa-miR-5011-5p, hsa-miR-502-5p, hsa-miR-504-3p, hsa-miR-505-3p, hsa-miR-505-5p, hsa-miR-506-5p, hsa-miR-507, hsa-miR-508-5p, hsa-miR-5088-3p, hsa-miR-5088-5p, hsa-miR-5089-5p,
hsa-miR-509-3-5p, hsa-miR-509-5p, hsa-miR-5093, hsa-miR-512-3p, hsa-miR-513a-5p, hsa-miR-513b-3p, hsa-miR-513b-5p, hsa-miR-514a-3p, hsa-miR-514b-3p, hsa-miR-515-3p, hsa-miR-515-5p, hsa-miR-5186, hsa-miR-5187-5p, hsa-miR-5188, hsa-miR-518a-5p, hsa-miR-5190, hsa-miR-5191, hsa-miR-5192, hsa-miR-5193, hsa-miR-5194, hsa-miR-5196-5p, hsa-miR-5197-3p, hsa-miR-519a-3p, hsa-miR-519b-3p, hsa-miR-519c-3p,
hsa-miR-519d-3p, hsa-miR-519d-5p, hsa-miR-519e-3p, hsa-miR-519e-5p, hsa-miR-520a-3p, hsa-miR-520b-3p, hsa-miR-520c-3p, hsa-miR-520d-3p, hsa-miR-520d-5p, hsa-miR-520e-3p, hsa-miR-520f-3p, hsa-miR-520g-3p, hsa-miR-520h, hsa-miR-524-5p, hsa-miR-526b-3p, hsa-miR-526b-5p, hsa-miR-527, hsa-miR-532-3p, hsa-miR-539-5p, hsa-miR-541-3p, hsa-miR-541-5p, hsa-miR-543, hsa-miR-544a, hsa-miR-544b, hsa-miR-545-3p,
hsa-miR-545-5p, hsa-miR-548a-5p, hsa-miR-548ab, hsa-miR-548ac, hsa-miR-548ad-5p, hsa-miR-548ae-3p, hsa-miR-548ae-5p, hsa-miR-548ah-3p, hsa-miR-548ah-5p, hsa-miR-548aj-3p, hsa-miR-548aj-5p, hsa-miR-548ak, hsa-miR-548al, hsa-miR-548am-3p, hsa-miR-548am-5p, hsa-miR-548an, hsa-miR-548ao-5p, hsa-miR-548ap-5p, hsa-miR-548aq-3p, hsa-miR-548aq-5p, hsa-miR-548ar-5p, hsa-miR-548as-3p, hsa-miR-548as-5p, hsa-miR-548at-5p, hsa-miR-548au-5p,
hsa-miR-548av-3p, hsa-miR-548av-5p, hsa-miR-548aw, hsa-miR-548ax, hsa-miR-548ay-5p, hsa-miR-548az-5p, hsa-miR-548b-3p, hsa-miR-548b-5p, hsa-miR-548bb-3p, hsa-miR-548bb-5p, hsa-miR-548c-3p, hsa-miR-548c-5p, hsa-miR-548d-3p, hsa-miR-548d-5p, hsa-miR-548f-5p, hsa-miR-548g-5p, hsa-miR-548h-3p, hsa-miR-548h-5p, hsa-miR-548i, hsa-miR-548j-3p, hsa-miR-548j-5p, hsa-miR-548k, hsa-miR-548l, hsa-miR-548n, hsa-miR-548o-5p,
hsa-miR-548p, hsa-miR-548q, hsa-miR-548s, hsa-miR-548t-5p, hsa-miR-548v, hsa-miR-548w, hsa-miR-548x-3p, hsa-miR-548x-5p, hsa-miR-548y, hsa-miR-548z, hsa-miR-550a-3-5p, hsa-miR-550a-5p, hsa-miR-551a, hsa-miR-551b-3p, hsa-miR-551b-5p, hsa-miR-552-3p, hsa-miR-555, hsa-miR-556-5p, hsa-miR-557, hsa-miR-5572, hsa-miR-5579-3p, hsa-miR-558, hsa-miR-5580-3p, hsa-miR-5581-5p, hsa-miR-5582-3p,
hsa-miR-5582-5p, hsa-miR-5586-3p, hsa-miR-5587-5p, hsa-miR-5588-3p, hsa-miR-5589-5p, hsa-miR-559, hsa-miR-5590-3p, hsa-miR-5590-5p, hsa-miR-561-3p, hsa-miR-561-5p, hsa-miR-562, hsa-miR-567, hsa-miR-568, hsa-miR-5680, hsa-miR-5681a, hsa-miR-5684, hsa-miR-5685, hsa-miR-5688, hsa-miR-5689, hsa-miR-5690, hsa-miR-5692a, hsa-miR-5692b, hsa-miR-5692c, hsa-miR-5693, hsa-miR-5694,
hsa-miR-5695, hsa-miR-5696, hsa-miR-5697, hsa-miR-5698, hsa-miR-5699-5p, hsa-miR-5701, hsa-miR-5702, hsa-miR-5703, hsa-miR-5704, hsa-miR-571, hsa-miR-573, hsa-miR-574-5p, hsa-miR-576-5p, hsa-miR-577, hsa-miR-578, hsa-miR-5787, hsa-miR-579-3p, hsa-miR-583, hsa-miR-588, hsa-miR-589-3p, hsa-miR-589-5p, hsa-miR-590-3p, hsa-miR-590-5p, hsa-miR-593-3p, hsa-miR-596,
hsa-miR-597-3p, hsa-miR-600, hsa-miR-603, hsa-miR-605-3p, hsa-miR-6072, hsa-miR-6077, hsa-miR-608, hsa-miR-6086, hsa-miR-6088, hsa-miR-6089, hsa-miR-609, hsa-miR-6090, hsa-miR-6124, hsa-miR-6126, hsa-miR-6127, hsa-miR-6129, hsa-miR-613, hsa-miR-6130, hsa-miR-6131, hsa-miR-6132, hsa-miR-6133, hsa-miR-6134, hsa-miR-615-3p, hsa-miR-615-5p, hsa-miR-616-5p,
hsa-miR-6165, hsa-miR-618, hsa-miR-619-5p, hsa-miR-620, hsa-miR-622, hsa-miR-623, hsa-miR-624-3p, hsa-miR-625-5p, hsa-miR-627-5p, hsa-miR-629-3p, hsa-miR-634, hsa-miR-637, hsa-miR-638, hsa-miR-640, hsa-miR-642a-3p, hsa-miR-642a-5p, hsa-miR-642b-3p, hsa-miR-642b-5p, hsa-miR-646, hsa-miR-647, hsa-miR-648, hsa-miR-649, hsa-miR-6499-3p, hsa-miR-6499-5p, hsa-miR-650,
hsa-miR-6500-5p, hsa-miR-6501-3p, hsa-miR-6501-5p, hsa-miR-6504-3p, hsa-miR-6506-5p, hsa-miR-6507-3p, hsa-miR-6507-5p, hsa-miR-6508-3p, hsa-miR-6509-5p, hsa-miR-651-3p, hsa-miR-6511a-3p, hsa-miR-6511a-5p, hsa-miR-6511b-3p, hsa-miR-6511b-5p, hsa-miR-6512-3p, hsa-miR-6512-5p, hsa-miR-6513-3p, hsa-miR-6513-5p, hsa-miR-6514-3p, hsa-miR-6514-5p, hsa-miR-6515-3p, hsa-miR-6515-5p, hsa-miR-6516-3p, hsa-miR-6516-5p, hsa-miR-653-3p,
hsa-miR-654-5p, hsa-miR-655-5p, hsa-miR-656-3p, hsa-miR-657, hsa-miR-659-3p, hsa-miR-660-3p, hsa-miR-661, hsa-miR-663a, hsa-miR-664a-5p, hsa-miR-664b-3p, hsa-miR-665, hsa-miR-670-5p, hsa-miR-6720-5p, hsa-miR-6721-5p, hsa-miR-6722-3p, hsa-miR-6727-3p, hsa-miR-6728-3p, hsa-miR-6728-5p, hsa-miR-6729-3p, hsa-miR-6730-5p, hsa-miR-6731-3p, hsa-miR-6731-5p, hsa-miR-6732-5p, hsa-miR-6733-5p, hsa-miR-6734-3p,
hsa-miR-6735-5p, hsa-miR-6736-3p, hsa-miR-6737-5p, hsa-miR-6738-3p, hsa-miR-6738-5p, hsa-miR-6739-3p, hsa-miR-6739-5p, hsa-miR-6741-3p, hsa-miR-6742-3p, hsa-miR-6743-5p, hsa-miR-6744-3p, hsa-miR-6745, hsa-miR-6746-5p, hsa-miR-6747-3p, hsa-miR-6747-5p, hsa-miR-6748-5p, hsa-miR-6749-3p, hsa-miR-675-5p, hsa-miR-6750-3p, hsa-miR-6751-5p, hsa-miR-6752-3p, hsa-miR-6752-5p, hsa-miR-6753-5p, hsa-miR-6754-3p, hsa-miR-6754-5p,
hsa-miR-6756-5p, hsa-miR-6757-5p, hsa-miR-6758-5p, hsa-miR-6759-3p, hsa-miR-6759-5p, hsa-miR-676-5p, hsa-miR-6760-5p, hsa-miR-6761-5p, hsa-miR-6762-3p, hsa-miR-6762-5p, hsa-miR-6763-5p, hsa-miR-6764-5p, hsa-miR-6766-5p, hsa-miR-6767-3p, hsa-miR-6769a-3p, hsa-miR-6769a-5p, hsa-miR-6769b-3p, hsa-miR-6769b-5p, hsa-miR-6770-5p, hsa-miR-6771-3p, hsa-miR-6771-5p, hsa-miR-6772-5p, hsa-miR-6773-3p, hsa-miR-6776-5p, hsa-miR-6778-3p,
hsa-miR-6778-5p, hsa-miR-6779-3p, hsa-miR-6779-5p, hsa-miR-6780a-3p, hsa-miR-6780a-5p, hsa-miR-6780b-3p, hsa-miR-6780b-5p, hsa-miR-6781-5p, hsa-miR-6782-5p, hsa-miR-6783-3p, hsa-miR-6783-5p, hsa-miR-6784-3p, hsa-miR-6785-5p, hsa-miR-6787-3p, hsa-miR-6787-5p, hsa-miR-6788-5p, hsa-miR-6790-3p, hsa-miR-6790-5p, hsa-miR-6791-3p, hsa-miR-6791-5p, hsa-miR-6792-3p, hsa-miR-6792-5p, hsa-miR-6793-3p, hsa-miR-6794-3p, hsa-miR-6795-5p,
hsa-miR-6796-3p, hsa-miR-6796-5p, hsa-miR-6797-5p, hsa-miR-6799-5p, hsa-miR-6800-3p, hsa-miR-6801-3p, hsa-miR-6801-5p, hsa-miR-6802-5p, hsa-miR-6803-5p, hsa-miR-6804-5p, hsa-miR-6806-3p, hsa-miR-6807-5p, hsa-miR-6808-5p, hsa-miR-6809-3p, hsa-miR-6809-5p, hsa-miR-6810-3p, hsa-miR-6810-5p, hsa-miR-6811-3p, hsa-miR-6811-5p, hsa-miR-6812-5p, hsa-miR-6813-3p, hsa-miR-6814-5p, hsa-miR-6815-5p, hsa-miR-6816-5p, hsa-miR-6817-3p,
hsa-miR-6818-3p, hsa-miR-6819-5p, hsa-miR-6820-3p, hsa-miR-6821-3p, hsa-miR-6823-3p, hsa-miR-6823-5p, hsa-miR-6824-5p, hsa-miR-6825-5p, hsa-miR-6826-5p, hsa-miR-6827-3p, hsa-miR-6827-5p, hsa-miR-6828-5p, hsa-miR-6829-3p, hsa-miR-6829-5p, hsa-miR-6830-5p, hsa-miR-6831-5p, hsa-miR-6832-3p, hsa-miR-6832-5p, hsa-miR-6833-3p, hsa-miR-6833-5p, hsa-miR-6834-3p, hsa-miR-6835-3p, hsa-miR-6835-5p, hsa-miR-6836-3p, hsa-miR-6836-5p,
hsa-miR-6837-3p, hsa-miR-6837-5p, hsa-miR-6838-3p, hsa-miR-6838-5p, hsa-miR-6839-3p, hsa-miR-6839-5p, hsa-miR-6840-3p, hsa-miR-6842-3p, hsa-miR-6842-5p, hsa-miR-6843-3p, hsa-miR-6845-3p, hsa-miR-6845-5p, hsa-miR-6846-5p, hsa-miR-6847-3p, hsa-miR-6848-3p, hsa-miR-6848-5p, hsa-miR-6849-3p, hsa-miR-6850-3p, hsa-miR-6851-5p, hsa-miR-6852-3p, hsa-miR-6852-5p, hsa-miR-6853-3p, hsa-miR-6854-5p, hsa-miR-6855-5p, hsa-miR-6856-3p,
hsa-miR-6856-5p, hsa-miR-6857-5p, hsa-miR-6858-3p, hsa-miR-6858-5p, hsa-miR-6859-5p, hsa-miR-6862-3p, hsa-miR-6862-5p, hsa-miR-6864-5p, hsa-miR-6865-3p, hsa-miR-6865-5p, hsa-miR-6866-5p, hsa-miR-6868-3p, hsa-miR-6869-5p, hsa-miR-6870-5p, hsa-miR-6871-5p, hsa-miR-6873-3p, hsa-miR-6873-5p, hsa-miR-6874-5p, hsa-miR-6875-3p, hsa-miR-6875-5p, hsa-miR-6876-5p, hsa-miR-6878-3p, hsa-miR-6878-5p, hsa-miR-6879-3p, hsa-miR-6879-5p,
hsa-miR-6880-5p, hsa-miR-6881-3p, hsa-miR-6882-3p, hsa-miR-6883-3p, hsa-miR-6883-5p, hsa-miR-6884-3p, hsa-miR-6884-5p, hsa-miR-6885-3p, hsa-miR-6885-5p, hsa-miR-6887-5p, hsa-miR-6888-5p, hsa-miR-6890-3p, hsa-miR-6891-3p, hsa-miR-6892-3p, hsa-miR-6892-5p, hsa-miR-6893-3p, hsa-miR-6893-5p, hsa-miR-6894-3p, hsa-miR-6894-5p, hsa-miR-6895-3p, hsa-miR-7-1-3p, hsa-miR-7-2-3p, hsa-miR-7-5p, hsa-miR-7106-3p, hsa-miR-7106-5p,
hsa-miR-7108-3p, hsa-miR-7109-5p, hsa-miR-7110-3p, hsa-miR-7110-5p, hsa-miR-7111-3p, hsa-miR-7111-5p, hsa-miR-7112-3p, hsa-miR-7112-5p, hsa-miR-7113-5p, hsa-miR-7114-3p, hsa-miR-7151-3p, hsa-miR-7153-3p, hsa-miR-7154-3p, hsa-miR-7155-3p, hsa-miR-7156-3p, hsa-miR-7156-5p, hsa-miR-7159-3p, hsa-miR-7159-5p, hsa-miR-7160-3p, hsa-miR-7160-5p, hsa-miR-7162-3p, hsa-miR-744-3p, hsa-miR-744-5p, hsa-miR-7515, hsa-miR-759,
hsa-miR-760, hsa-miR-761, hsa-miR-764, hsa-miR-765, hsa-miR-766-3p, hsa-miR-766-5p, hsa-miR-767-5p, hsa-miR-769-3p, hsa-miR-769-5p, hsa-miR-7703, hsa-miR-7705, hsa-miR-7843-3p, hsa-miR-7843-5p, hsa-miR-7845-5p, hsa-miR-7847-3p, hsa-miR-7849-3p, hsa-miR-7851-3p, hsa-miR-7855-5p, hsa-miR-7856-5p, hsa-miR-7974, hsa-miR-7976, hsa-miR-7977, hsa-miR-7978, hsa-miR-802, hsa-miR-8054,
hsa-miR-8055, hsa-miR-8062, hsa-miR-8064, hsa-miR-8065, hsa-miR-8066, hsa-miR-8076, hsa-miR-8079, hsa-miR-8080, hsa-miR-8081, hsa-miR-8083, hsa-miR-8084, hsa-miR-8085, hsa-miR-8087, hsa-miR-8485, hsa-miR-873-5p, hsa-miR-874-3p, hsa-miR-877-3p, hsa-miR-877-5p, hsa-miR-887-3p, hsa-miR-887-5p, hsa-miR-888-3p, hsa-miR-890, hsa-miR-891a-3p, hsa-miR-892b, hsa-miR-892c-3p,
hsa-miR-892c-5p, hsa-miR-9-5p, hsa-miR-922, hsa-miR-924, hsa-miR-92a-1-5p, hsa-miR-92a-2-5p, hsa-miR-92a-3p, hsa-miR-92b-3p, hsa-miR-93-5p, hsa-miR-935, hsa-miR-936, hsa-miR-937-5p, hsa-miR-938, hsa-miR-939-3p, hsa-miR-939-5p, hsa-miR-940, hsa-miR-942-3p, hsa-miR-942-5p, hsa-miR-95-5p, hsa-miR-9500, hsa-miR-96-5p, hsa-miR-98-5p, hsa-miR-99a-5p, hsa-miR-99b-5p

microRNA set: endomembrane system (GO:0012505)
